TLR2
Homo sapiens, miEAA, TransmiR Transcription factors precursor

microRNAs (3):
- hsa-mir-146a
- hsa-mir-27a
- hsa-mir-125a
